Organism: Mus musculus
Source: miEAA, miRWalk GO mature

microRNAs (3):
mmu-miR-214-3p mmu-miR-137-3p mmu-miR-26a-5p

microRNA set: GO0021695 cerebellar cortex development
